cellular response to L-glutamine
Mus musculus, Gene Ontology annotations

Any process that results in a change in state or activity of a cell (in terms of movement, secretion, enzyme production, gene expression, etc.) as a result of a L-glutamine stimulus.

Identifier: GO:1904845
Parent terms: is a cellular response to amino acid stimulus; is a cellular response to nitrogen compound; is a cellular response to oxygen-containing compound; is a response to L-glutamine
Aspect: biological process
Evidence codes: IEA electronic annotation

Genes annotated directly (3):
- Cyba (cytochrome b-245, alpha polypeptide): involved in, IEA
- Cybb (cytochrome b-245, beta polypeptide): involved in, IEA
- Prkn (parkin RBR E3 ubiquitin protein ligase): involved in, IEA
